# actin filament debranching

Organism: Gallus gallus
Source: Gene Ontology annotations
Aspect: biological process
Evidence codes: IBA biological aspect of ancestor; IEA electronic annotation

An actin filament severing process that results in the removal of actin filament branches specifically at the branch points.

Genes annotated directly (1):
- GMFB (glia maturation factor beta): involved in, IEA; IBA

Identifier: GO:0071846
Parent terms: is a actin filament severing
